regulation of hepatocyte growth factor receptor signaling pathway
Mus musculus, Gene Ontology annotations

Any process that modulates the frequency, rate or extent of hepatocyte growth factor receptor signaling pathway.

Identifier: GO:1902202
Synonyms: regulation of HGF receptor signaling pathway; regulation of HGF receptor signalling pathway
Parent terms: is a regulation of signal transduction
Regulates: regulates hepatocyte growth factor receptor signaling pathway
Child terms with annotated genes: negative regulation of hepatocyte growth factor receptor signaling pathway (1); positive regulation of hepatocyte growth factor receptor signaling pathway (1)
Aspect: biological process
Evidence codes: IBA biological aspect of ancestor; IEA electronic annotation; ISO sequence orthology; ISS sequence or structural similarity

Genes annotated directly (3):
- Macc1 (metastasis associated in colon cancer 1): involved in, IBA; IEA
- Ptpn1 (protein tyrosine phosphatase, non-receptor type 1): involved in, IEA; ISO
- Ptpn2 (protein tyrosine phosphatase, non-receptor type 2): involved in, ISS; ISO

Further genes annotated to more specific terms (2):
- Esm1 (endothelial cell-specific molecule 1)
- Adamts12 (ADAM metallopeptidase with thrombospondin type 1 motif 12)
